# desmosome assembly

Organism: Canis lupus familiaris
Source: Gene Ontology annotations
Aspect: biological process
Evidence codes: IEA electronic annotation; ISS sequence or structural similarity

A cellular process that results in the aggregation, arrangement and bonding together of a set of components to form a desmosome. A desmosome is a patch-like intercellular junction found in vertebrate tissues, consisting of parallel zones of two cell membranes, separated by an space of 25-35 nm, and having dense fibrillar plaques in the subjacent cytoplasm.

Genes annotated directly (2):
- DSG3 (desmoglein 3): involved in, IEA; ISS
- CDH1 (cadherin 1): involved in, IEA; ISS

Genes annotated directly: involved in, IEA (4):
PKP2, PKP3, DSG2, PKP1

Identifier: GO:0002159
Parent terms: is a desmosome organization; is a cell-cell junction assembly
